Phenotype: Irregular epiphyses
Species: Homo sapiens
Database: Human Phenotype Ontology gene annotations
Description: An alteration of the normally smooth contour of the epiphysis leading to an irregular appearance.
Identifier: HP:0010582
Synonyms: Irregular end part of long bone
Parent terms: is a Abnormal epiphysis morphology
Child terms with annotated genes: Irregular epiphyses of the upper limbs (1); Fragmented, irregular epiphyses (1); Irregular femoral epiphysis (10); Irregular proximal tibial epiphyses (1)

Genes with this phenotype in their diseases (17):
- ACAN (aggrecan): spondyloepimetaphyseal dysplasia, aggrecan type (OMIM:612813)
- COMP (cartilage oligomeric matrix protein): Pseudoachondroplasia (ORPHA:750, frequent); pseudoachondroplasia (OMIM:177170, 5/6); multiple epiphyseal dysplasia type 1 (OMIM:132400, 1/1)
- MATN3 (matrilin 3): spondyloepimetaphyseal dysplasia, matrilin-3 type (OMIM:608728); multiple epiphyseal dysplasia type 5 (OMIM:607078)
- CHST3 (carbohydrate sulfotransferase 3): CHST3-related skeletal dysplasia (ORPHA:263463, very frequent)
- TRAPPC2 (trafficking protein particle complex subunit 2): spondyloepiphyseal dysplasia tarda, X-linked (OMIM:313400)
- COL9A2 (collagen type IX alpha 2 chain): epiphyseal dysplasia, multiple, 2 (OMIM:600204)
- COL2A1 (collagen type II alpha 1 chain): Spondyloperipheral dysplasia-short ulna syndrome (ORPHA:1856, frequent)
- DYM (dymeclin): Smith-McCort dysplasia 1 (OMIM:607326)
- TRIP11 (thyroid hormone receptor interactor 11): Odontochondrodysplasia 1 (OMIM:184260)
- COL9A1 (collagen type IX alpha 1 chain): epiphyseal dysplasia, multiple, 6 (OMIM:614135)
- SLC26A2 (solute carrier family 26 member 2): diastrophic dysplasia (OMIM:222600)
- NANS (N-acetylneuraminate synthase): spondyloepimetaphyseal dysplasia, Genevieve type (OMIM:610442)
- SIK3 (SIK family kinase 3): spondyloepimetaphyseal dysplasia, Krakow type (OMIM:618162, 2/2)
- COL9A3 (collagen type IX alpha 3 chain): epiphyseal dysplasia, multiple, 3 (OMIM:600969)
- NMNAT1 (nicotinamide nucleotide adenylyltransferase 1): spondyloepiphyseal dysplasia, sensorineural hearing loss, impaired intellectual development, and leber congenital amaurosis (OMIM:619260, 3/3)
- RNU4ATAC (RNA, U4atac small nuclear): Lowry-Wood syndrome (OMIM:226960); Lowry-Wood syndrome (ORPHA:1824, very frequent)
- KIF22 (kinesin family member 22): spondyloepimetaphyseal dysplasia with multiple dislocations (OMIM:603546)

Further genes annotated to more specific terms (8):
- ADAMTSL2 (ADAMTS like 2)
- BPNT2 (3'(2'), 5'-bisphosphate nucleotidase 2)
- CDC6 (cell division cycle 6)
- COL11A1 (collagen type XI alpha 1 chain)
- PEX5 (peroxisomal biogenesis factor 5)
- RPL13 (ribosomal protein L13)
- TRPV4 (transient receptor potential cation channel subfamily V member 4)
- UFSP2 (UFM1 specific peptidase 2)
